Peroxisomal acyl-CoA oxidase deficiency ORPHA:2971
Homo sapiens, Enrichr library Orphanet Augmented 2021

Set type: genes associated with a disease
Resource: http://www.orphadata.org/

Genes (101):
EVI5, TMT1A, A1CF, DIP2C-AS1, MEGF9, SULT1B1, SLC25A16, STEAP4, SLC51A, TOR1AIP2, ARSD, FGD4, HSDL2, ASAH1, PCK1, CEACAM1, ZNF652, RNF103, LONP2, H2AC6, CD302, SLC40A1, ABHD2, ADH1C, LYVE1,
SOD2, TMCC1, RNF13, STAM2, ALDH2, ALDOB, PPARA, ACSL1, ABCC6, CHP1, UBR2, CD163, TMEM45B, FAM8A1, ACOX1, ALDH6A1, GUCY2C, BKGD, DNAJC3, NBR1, HMGCS2, CYP4F3, MTMR10, HP, MOGAT2,
PLD1, CLMN, HNMT, LPGAT1, ACBD5, VPS13D, DGAT2, ADH1B, CCDC125, IFNAR1, ANGPTL3, C2, SOS2, PBLD, VNN1, CPEB4, RALGAPA2, RORC, PLCG2, ENTPD5, MAP3K2, PDK4, CYP3A5, CYP4F12, CYP3A4,
FCHO2, FAM20A, G6PC1, IL13RA1, SLC10A1, SMPDL3A, SPPL2A, HEATR5A, SNX13, WDFY3, SMIM14, FMO5, MIA2, SLC5A9, ABCA5, KIAA0232, SPG11, ETFDH, RC3H1, SAR1B, REPS2, CYP4F2, PLLP, SLC35F5, IYD,
HIPK3
